GO term: RNA import into nucleus
Species: Caenorhabditis elegans
Database: Gene Ontology annotations
Description: The import of RNA from the cytoplasm to the nucleus.
Identifier: GO:0006404
Synonyms: RNA import into cell nucleus; RNA transport from cytoplasm to nucleus; RNA-nucleus import
Parent terms: is a RNA transport; is a import into nucleus
Child terms with annotated genes: snRNA import into nucleus (1)
Aspect: biological process
Evidence codes: IMP mutant phenotype

Genes annotated directly (1):
- nrde-3 (Nuclear RNAi defective-3 protein): involved in, IMP PMID:18653886

Further genes annotated to more specific terms (1):
F23F1.5
